Organism: Schizosaccharomyces pombe
Source: Gene Ontology annotations
Aspect: biological process
Evidence codes: IEA electronic annotation

Genes annotated directly (1):
- fol1 (dihydropteroate synthase): involved in, IEA

Further genes annotated to more specific terms (14):
shm1, met9, thf1, mtd1, fau1, abz2, dfr1, met11, fol3, shm2, met7, fol2, abz1, ade9

GO term: pteridine-containing compound metabolic process
The chemical reactions and pathways involving any compound containing pteridine (pyrazino(2,3-dipyrimidine)), e.g. pteroic acid, xanthopterin and folic acid.
Identifier: GO:0042558
Synonyms: pteridine and derivative metabolic process; pteridine and derivative metabolism; pteridine-containing compound metabolism
Parent terms: is a metabolic process
Child terms with annotated genes: folic acid-containing compound metabolic process (15); pteridine-containing compound biosynthetic process (15); tetrahydrobiopterin metabolic process (1)
